# PROCAINE

Organism: Homo sapiens
Source: DGIdb

Targets (4):
- HTR3A (5-hydroxytryptamine receptor 3A): TTD
- RYR1 (ryanodine receptor 1): blocker; GuideToPharmacology
- RYR2 (ryanodine receptor 2): blocker; GuideToPharmacology
- SCN10A (sodium voltage-gated channel alpha subunit 10): TEND, TdgClinicalTrial
